Organism: Mus musculus
Source: Mouse Genome Informatics, Mammalian Phenotype annotations of single-gene genotypes

Genes whose perturbation gives this phenotype (1):
- Fgf9 (fibroblast growth factor 9): Fgf9<Eks>/Fgf9<Eks> PMID:12140681

Phenotype: increased cochlea size
increased size of the cochlea
Identifier: MP:0014299
Synonyms: large cochlea
Parent terms: is a abnormal cochlea size
